Organism: Homo sapiens
Source: Enrichr library Rummagene kinases
Set type: gene sets mined from supplementary tables of open-access papers
Resource: https://rummagene.com/

Genes (34):
ACADSB, ACSS1, ARSG, B3GNT4, B4GALNT1, BPHL, CSNK2A2, CYP1A1, ELOVL3, FA2H, FADS2, INPPL1, MAPK8, MDH2, MED10, MED22, MED27, MED30, MTMR14, OSTC, PIK3CG, PLA2R1, PLAAT1, PLD1, PLPP3,
PON2, PRKD3, SMPD3, SPHK2, SRD5A1, UGT1A10, UGT1A7, UGT1A8, UGT1A9

Gene list: PMC10352658-Table 4.pdf-17-PRKACG PRKACG
Study: PMC10352658
